Organism: Danio rerio
Source: ZFIN single-gene phenotypes, by affected structure or process
Aspect: biological process

Genes whose perturbation gives this phenotype (2):
- pmela (premelanosome protein a): (process quality) WT + MO2-pmela ZDB-PUB-150219-8
- pmelb (premelanosome protein b): (process quality) WT + MO1-pmelb ZDB-PUB-150219-8

Phenotype: melanosome assembly
The aggregation, arrangement and bonding together of a set of components to form a melanosome, a tissue-specific, membrane-bounded cytoplasmic organelle within which melanin pigments are synthesized and stored.
Identifier: GO:1903232
Synonyms: melanosome formation
Parent terms: is a melanosome organization; is a organelle assembly
